FZD9 (Homo sapiens): relations recorded in MSigDB transcription factor motif sets

FZD9 has its expression controlled by ESRRA; IL10; MEIS1; MYOD1; REPIN1; SF1; TFAP4; TGIF1.